clonic seizures
Rattus norvegicus, Rat Genome Database, Mammalian Phenotype annotations

increased number or decreased threshold for the induction of a seizure characterized by unilateral or bilateral rhythmic jerking movements of the arms and legs caused by alternating contraction and relaxation of muscle

Identifier: MP:0003996
Parent terms: is a convulsive seizures

Genes whose perturbation gives this phenotype (2):
- Hcn1 (hyperpolarization-activated cyclic nucleotide-gated potassium channel 1): PMID:30408474
- Myo5a (myosin VA): PMID:17185506
